Organism: Homo sapiens
Source: Harmonizome dataset InterPro Predicted Protein Domain Annotations
Set type: protein domain
Association: protein-protein domain associations by sequence similarity to domain signatures
Measurement: association by computational motif search

Genes (158):
ARF1, ARF3, ARF4, ARF5, ARF6, ARFRP1, ARL1, ARL11, ARL13B, ARL14, ARL2, ARL3, ARL4A, ARL4C, ARL4D, ARL5A, ARL5B, ARL5C, ARL6, ARL8A, ARL8B, ARL9, CDC42, DIRAS1, DIRAS2,
DIRAS3, DNAJC27, DRG1, DRG2, EEF2, EFL1, EFTUD2, EIF5B, ERAL1, ERAS, GEM, GFM1, GFM2, GTPBP3, GTPBP4, GUF1, HRAS, IFT27, KRAS, LRRK2, MRAS, MTG2, MTIF2, NKIRAS1, NKIRAS2,
NRAS, RAB10, RAB11A, RAB11B, RAB12, RAB13, RAB14, RAB15, RAB17, RAB18, RAB19, RAB1A, RAB1B, RAB20, RAB21, RAB22A, RAB23, RAB24, RAB25, RAB26, RAB27A, RAB27B, RAB28, RAB29, RAB2A,
RAB2B, RAB30, RAB31, RAB32, RAB33A, RAB33B, RAB34, RAB35, RAB36, RAB37, RAB38, RAB39A, RAB39B, RAB3A, RAB3B, RAB3C, RAB3D, RAB40A, RAB40AL, RAB40B, RAB40C, RAB41, RAB43, RAB4A, RAB4B,
RAB5A, RAB5B, RAB5C, RAB6A, RAB6B, RAB6C, RAB7A, RAB7B, RAB8A, RAB8B, RAB9A, RAB9B, RABL2A, RABL2B, RAC1, RAC2, RAC3, RALA, RALB, RAN, RAP1A, RAP1B, RAP2A, RAP2B, RAP2C,
RASD1, RASD2, RASEF, RASL11A, RASL11B, RASL12, REM1, RERG, RHEB, RHEBL1, RHOA, RHOB, RHOC, RHOD, RHOF, RHOG, RHOH, RHOJ, RHOQ, RHOT1, RHOU, RHOV, RIT1, RIT2, RND1,
RND2, RND3, RRAD, RRAS, RRAS2, SAR1A, SAR1B, TRIM23

Gene set: Small GTP-binding protein domain
Link: https://www.ebi.ac.uk/interpro/entry/IPR005225
